# GO0034341 response to interferon gamma

Organism: Mus musculus
Source: miEAA, miRWalk GO mature

microRNAs (1):
- mmu-miR-181b-5p
